alkylbase DNA N-glycosylase activity
Canis lupus familiaris, Gene Ontology annotations

Catalysis of the reaction: DNA with alkylated base + H2O = DNA with abasic site + alkylated base. This reaction is the hydrolysis of DNA by cleavage of the N-C1' glycosidic bond between the target damaged DNA base and the deoxyribose sugar to remove an alkylated base, leaving an apyrimidinic or apurinic site.

Identifier: GO:0003905
Synonyms: alkylbase DNA glycosidase activity; DNA-3-methyladenine glycosidase II activity
Parent terms: is a DNA N-glycosylase activity
Aspect: molecular function
Evidence codes: IBA biological aspect of ancestor; IEA electronic annotation

Genes annotated directly (1):
- MPG (N-methylpurine DNA glycosylase): enables, IEA; IBA
